hormone metabolic process
Mus musculus, Gene Ontology annotations

The chemical reactions and pathways involving any hormone, naturally occurring substances secreted by specialized cells that affects the metabolism or behavior of other cells possessing functional receptors for the hormone.

Identifier: GO:0042445
Synonyms: hormone metabolism
Parent terms: is a metabolic process; is a regulation of hormone levels
Child terms with annotated genes: C21-steroid hormone metabolic process (33); androgen metabolic process (36); estrogen metabolic process (49); mineralocorticoid metabolic process (8); cytokinin metabolic process (1); peptide hormone processing (39); melatonin metabolic process (2); thyroid hormone metabolic process (32); hormone biosynthetic process (51); hormone catabolic process (16); retinol metabolic process (64); retinoic acid metabolic process (40); prolactin metabolic process (1)
Aspect: biological process
Evidence codes: IDA direct assay; IEA electronic annotation; IMP mutant phenotype; ISO sequence orthology

Genes annotated directly (22):
- Ace (angiotensin I converting enzyme): involved in, IEA; ISO
- Agt (angiotensinogen): acts upstream of or within, IMP (has input Ins2) PMID:12660889
- Ahdc1 (AT hook, DNA binding motif, containing 1): acts upstream of or within, IMP (has input Lep) PMID:37819197
- Arl15 (ADP-ribosylation factor-like 15): acts upstream of or within, IMP PMID:37773757
- Bbs1 (Bardet-Biedl syndrome 1): acts upstream of or within, IMP PMID:18032602
- Crhbp (corticotropin releasing hormone binding protein): acts upstream of or within, IDA PMID:7556876
- Ddo (D-aspartate oxidase): acts upstream of or within, IMP PMID:16525061
- Duox2 (dual oxidase 2): acts upstream of or within, IMP PMID:17440044
- Enpp1 (ectonucleotide pyrophosphatase/phosphodiesterase 1): involved in, IMP PMID:25368121; IMP PMID:31666661; IMP (part of response to dietary excess) PMID:31730234
- Foxa1 (forkhead box A1): acts upstream of or within, IMP PMID:10049364
- Ghr (growth hormone receptor): involved in, ISO
- Ghrhr (growth hormone releasing hormone receptor): acts upstream of or within, IMP (occurs in pituitary gland; has input Gh) PMID:1270792; IMP (occurs in pituitary gland; has input Prl) PMID:1270792
- Htt (huntingtin): acts upstream of or within, IMP PMID:10078572; IMP PMID:10739639
- Lep (leptin): acts upstream of or within, IMP PMID:16513828
- Naglu (alpha-N-acetylglucosaminidase (Sanfilippo disease IIIB)): acts upstream of or within, IMP PMID:29624734
- Nr5a1 (nuclear receptor subfamily 5, group A, member 1): acts upstream of or within, IMP PMID:21820362
- Papss2 (3'-phosphoadenosine 5'-phosphosulfate synthase 2): involved in, ISO
- Prlhr (prolactin releasing hormone receptor): acts upstream of or within, IMP PMID:14742914
- Ptpn11 (protein tyrosine phosphatase, non-receptor type 11): acts upstream of or within, IMP PMID:15520383
- Safb (scaffold attachment factor B): acts upstream of or within, IMP PMID:15798188
- Selenom (selenoprotein M): acts upstream of or within, IMP PMID:23880772
- Wnt4 (WNT family member 4): acts upstream of or within, IMP PMID:12399432

Further genes annotated to more specific terms (241):
Ugt1a6a Adh6a Spp1 Shh Sult1e1 P4hb Foxe1 Rdh12 Cyp11b2 Ces1g Atp6ap2 Cyp11b1 Ren1 Ece1 Ces1a Cyp1a1 Ugt1a6b Cyp11a1 Cyp26c1 Aldh1a7 Hsd17b3 Hsdl1 Cga Mir205hg Cel
Cyp2c67 Sult2a6 Scnn1b Scg5 Hsd3b4 Ces1h Pcsk4 Cyp3a44 Dhrs11 Sult1a1 Ces2g Prkcd Crym Akr1c13 Crabp2 Gulp1 Adh6b Cpq Ces2e Hsd3b2 Ces1e Akr1b8 Dhrs9 Ces1d Lcn5
Tpo Psg18 Mep1a Rdh16 Lrat Esr1 Aox1 Awat2 Akr1c18 Hsd17b2 Rdh1 Pnpla2 Ces2h Pcsk2 Cyp1a2 Adh4 Slc16a10 Hsd17b1 Dhrs4 Cyp46a1 Mme Ugt2b5 Rdh19 Sult2a2 Ctsb
Rdh16f2 Ugt2b34 Ces2a Sdr9c7 Hsp90b1 Ugt1a1 Hsd3b9 Cpe Sult2a7 Srd5a2 Iyd Med1 Bmpr1b Pnlip Pcsk1 Cpa4 Ces2c Asmt Cyp2c66 Hsd17b7 Slc30a5 Sult2a1 Ugt1a2 Rdh10 Cyp3a11
Cyp2c65 Adh1 Ctsk Star Aldh1a3 Ugt1a7c Sult2a8 Hsd17b4 Akr1c6 Cyp21a1 Ugt2b1 Inhba Dgat2 Akr1d1 Hsd17b6 Rdh7 Prcp Pcsk6 Slc5a5 Akr1c19 Gm2044 Hsd17b8 Cyp2c40 Cyp1b1 Schip1
Slc26a7 Pcsk1n Cyp3a41a Ace2 Fdx1 Cyp2d22 Eef1ece2 Hsd3b6 Akr1b7 Ece2 Stard3 Ace3 Ren2 Plekha1 Sult1b1 Ugt1a9 Dgat1 Sdr16c5 Pdx1 Hsd11b1 Disp1 Cyp2c55 Slc30a8 Adm Ces1b
Ces1c Scarb1 Akr1c14 Cyp19a1 Stat5b Cyp27a1 Hsd3b1 Dio2 Ctsl Cyp2c54 Dhrs3 Chst10 Rbp1 Pdgfra Akr1c21 Lipe Gnaq Plb1 Bco2 Rdh11 Cyp2c69 Prep Slco4a1 Cyp17a1 Rdh14
Aanat Ednrb Cyp3a16 Cacna1h Rdh9 Tspo Pcsk5 Hsd17b11 Gcnt4 Cyp26b1 Lvrn Corin Hid1 Chst8 Aldh1a1 Fabp1 Tiparp Dio1 Dhrs7 Tg Akr1b1 Cpa3 Aldh1a2 Comt Rdh5
Dhrs7l Ugt1a8 Prkce Rpe65 Hsd3b3 Rdh13 Akr1b10 Ces1f Sgpl1 Duox1 Slc16a2 Dhrs2 Enpep Hsd17b10 Yipf5 Cyp2w1 Hsd3b5 Sult2a3 Retsat Anpep Ide Cyp26a1 Aldh8a1 Cyp2c68 Ins2
Adam10 Srd5a1 Scp2 Rbp4 Sult2a4 Sult2a5 Hsd17b12 Afp Bco1 Furin Rdh8 Cyp2s1 Adh7 Ero1b Dio3 Hfe
